# positive regulation of toll-like receptor signaling pathway

Organism: Homo sapiens
Source: Harmonizome dataset GO Biological Process Annotations
Set type: biological process
Association: gene-biological process associations from curated gene annotations
Measurement: association by literature curation

Any process that activates or increases the frequency, rate, or extent of toll-like receptor signaling pathway. (Gene Ontology, GO_0034123)

Genes (13):
- F2RL1 (F2R like trypsin receptor 1)
- LBP (lipopolysaccharide binding protein)
- LTF (lactotransferrin)
- MOG (myelin oligodendrocyte glycoprotein)
- NR1H3 (nuclear receptor subfamily 1 group H member 3)
- PELI1 (pellino E3 ubiquitin protein ligase 1)
- PIK3AP1 (phosphoinositide-3-kinase adaptor protein 1)
- RSAD2 (radical S-adenosyl methionine domain containing 2)
- TIRAP (TIR domain containing adaptor protein)
- TLR2 (toll like receptor 2)
- TLR3 (toll like receptor 3)
- TLR5 (toll like receptor 5)
- TLR9 (toll like receptor 9)

Link: http://amigo.geneontology.org/amigo/term/GO:0034123
